Human astrovirus 8 capsid protein (gene: ORF2)
Homo sapiens, Enrichr library Virus-Host PPI P-HIPSTer 2020

Set type: human proteins that interact, or are predicted to interact, with a virus or viral protein
Resource: http://phipster.org/

Genes (15):
- SFN (stratifin)
- YWHAH (tyrosine 3-monooxygenase/tryptophan 5-monooxygenase activation protein eta)
- ESR1 (estrogen receptor 1)
- CDK2 (cyclin dependent kinase 2)
- YWHAG (tyrosine 3-monooxygenase/tryptophan 5-monooxygenase activation protein gamma)
- YWHAZ (tyrosine 3-monooxygenase/tryptophan 5-monooxygenase activation protein zeta)
- CSNK2A1 (casein kinase 2 alpha 1)
- ITGA4 (integrin subunit alpha 4)
- APP (amyloid beta precursor protein)
- GRB2 (growth factor receptor bound protein 2)
- BRCA1 (BRCA1 DNA repair associated)
- NPM1 (nucleophosmin 1)
- YWHAE (tyrosine 3-monooxygenase/tryptophan 5-monooxygenase activation protein epsilon)
- YWHAQ (tyrosine 3-monooxygenase/tryptophan 5-monooxygenase activation protein theta)
- YWHAB (tyrosine 3-monooxygenase/tryptophan 5-monooxygenase activation protein beta)
